# Vertical talus congenital

Organism: Homo sapiens
Source: Enrichr library Rare Diseases AutoRIF Gene Lists
Set type: genes associated with a disease
Resource: https://amp.pharm.mssm.edu/geneshot/

Genes (35):
SCARF2 PTGR3 SAG BAD COIL ZNF516 AFP MYH3 HOXC12 PAM HOXC11 PITX1 PDF BOLL TNNT3 HOXC13 GDF5 FAS GALR1 MBP CAST BCR HOXD10 TRPS1 ARC
TBX4 TSHZ1 MYBPC1 ZNF236 ZNF407 LAT TAT TPM2 CHAT TNNI2
